Organism: Mus musculus
Source: Gene Ontology annotations
Aspect: biological process
Evidence codes: IEA electronic annotation; IGI genetic interaction; IMP mutant phenotype; ISO sequence orthology

Genes annotated directly (9):
- Septin4 (septin 4): involved in, IMP PMID:30389919
- Ovol2 (ovo like zinc finger 2): acts upstream of or within, IGI with Ovol1 PMID:24735878 | involved in, IEA
- Snai2 (snail family zinc finger 2): acts upstream of or within, IMP (negatively regulates stem cell proliferation) PMID:20032500
- Fermt1 (fermitin family member 1): involved in, IMP PMID:24681597
- Kdf1 (keratinocyte differentiation factor 1): involved in, IMP PMID:24075906
- Ovol3 (ovo like zinc finger 3): involved in, IEA
- Nfatc1 (nuclear factor of activated T cells, cytoplasmic, calcineurin dependent 1): acts upstream of or within, IMP (negatively regulates stem cell proliferation) PMID:18243104
- Ovol1 (ovo like zinc finger 1): acts upstream of or within, IGI with Ovol2 (negatively regulates stem cell proliferation) PMID:24735878 | involved in, IEA
- Fbln1 (fibulin 1): involved in, IEA; ISO

Further genes annotated to more specific terms (2):
- Irgm1 (immunity-related GTPase family M member 1)
- Tsc22d1 (TSC22 domain family, member 1)

GO term: negative regulation of stem cell proliferation
Any process that stops, prevents or reduces the frequency, rate or extent of stem cell proliferation.
Identifier: GO:2000647
Parent terms: is a negative regulation of cell population proliferation; is a regulation of stem cell proliferation
Regulates: negatively regulates stem cell proliferation
Child terms with annotated genes: negative regulation of hematopoietic stem cell proliferation (2)
